ziprasidone
Homo sapiens, Harmonizome dataset Guide to Pharmacology Chemical Ligands of Receptors

A piperazine compound having 1,2-benzothiazol-3-yl- and 2-(6-chloro-1,3-dihydro-2-oxindol-5-yl)ethyl substituents attached to the nitrogen atoms. (Chemical Entities of Biological Interest Ontology, CHEBI_10119)

Link: http://www.guidetopharmacology.org/GRAC/LigandDisplayForward?ligandId=59
Set type: ligand (chemical)
Association: receptor-ligand (chemical) associations by expert curation
Measurement: association by literature curation

Genes (9):
- HTR7 (5-hydroxytryptamine receptor 7)
- DRD2 (dopamine receptor D2)
- HTR1A (5-hydroxytryptamine receptor 1A)
- HTR1B (5-hydroxytryptamine receptor 1B)
- HTR1D (5-hydroxytryptamine receptor 1D)
- HTR2C (5-hydroxytryptamine receptor 2C)
- HTR1E (5-hydroxytryptamine receptor 1E)
- HRH1 (histamine receptor H1)
- HTR2A (5-hydroxytryptamine receptor 2A)
